Organism: Mus musculus
Source: miEAA, miRBase Seed family mature

microRNAs (2):
mmu-miR-12202-3p, mmu-miR-7028-3p

microRNA set: CUUCUCU
